GO term: ankyrin repeat binding
Species: Macaca mulatta
Database: Gene Ontology annotations
Description: Binding to an ankyrin repeat of a protein. Ankyrin repeats are tandemly repeated modules of about 33 amino acids; each repeat folds into a helix-loop-helix structure with a beta-hairpin/loop region projecting out from the helices at a 90-degree angle, and repeats stack to form an L-shaped structure.
Identifier: GO:0071532
Synonyms: ANK repeat binding
Parent terms: is a protein domain specific binding
Aspect: molecular function
Evidence codes: IEA electronic annotation

Genes annotated directly: enables, IEA (5):
CNOT12, HIF1AN, KIF21A, RELA, TERF1
